Organism: Homo sapiens
Source: Orphanet rare diseases and associated genes

Associated genes (1):
- UBE3A (ubiquitin protein ligase E3A): role in the phenotype, PMID:25884337

Disease: 15q11q13 microduplication syndrome
The 15q11-q13 microduplication (dup15q11-q13) syndrome is characterized by neurobehavioral disorders, hypotonia, cognitive deficit, language delay and seizures. Prevalence is unknown.
Identifier: ORPHA:238446
Parent terms: is a Partial duplication of the long arm of chromosome 15 syndrome
